Bifid humerus
Homo sapiens, Human Phenotype Ontology gene annotations

Clefting affecting the humerus.

Identifier: HP:0003864
Synonyms: Notched long bone in upper arm
Parent terms: is a Abnormal humerus morphology

Genes with this phenotype in their diseases (1):
- SLC26A2 (solute carrier family 26 member 2): atelosteogenesis type II (OMIM:256050)
